Gene list: MERCURY LEVELS
Species: Homo sapiens
Database: Enrichr library GWAS Catalog 2025
Set type: genes mapped to variants associated with a trait
Resource: https://www.ebi.ac.uk/gwas

Genes (25):
ADGRL3 CA10 CDC42BPA CNBD1 CNTN3 DEFA5 ENOX1 GCH1 HECW1 KAZN LANCL2 LHX2 NEK6 PCDH10 PDZRN3 PTEN RAB4A RHOU RNLS TECRL TMEM131L TOX ULK1 ZBTB18 ZNF678
